negative regulation of chemokine production (GO:0032682)
Homo sapiens, miEAA, GO Annotations indirect mature

microRNAs (106):
hsa-let-7a-5p, hsa-let-7c-5p, hsa-let-7f-5p, hsa-miR-1-3p, hsa-miR-106a-5p, hsa-miR-106b-5p, hsa-miR-107, hsa-miR-122-5p, hsa-miR-1224-3p, hsa-miR-124-3p, hsa-miR-125a-3p, hsa-miR-1266-3p, hsa-miR-1277-5p, hsa-miR-1304-3p, hsa-miR-130a-3p, hsa-miR-130b-3p, hsa-miR-136-5p, hsa-miR-142-3p, hsa-miR-146a-5p, hsa-miR-146b-5p, hsa-miR-149-5p, hsa-miR-150-5p, hsa-miR-155-5p, hsa-miR-17-5p, hsa-miR-186-3p,
hsa-miR-190a-3p, hsa-miR-203a-3p, hsa-miR-205-3p, hsa-miR-20a-5p, hsa-miR-20b-5p, hsa-miR-212-5p, hsa-miR-22-3p, hsa-miR-223-3p, hsa-miR-223-5p, hsa-miR-26a-5p, hsa-miR-301a-3p, hsa-miR-301b-3p, hsa-miR-302a-3p, hsa-miR-302b-3p, hsa-miR-302c-3p, hsa-miR-302d-3p, hsa-miR-302e, hsa-miR-3135b, hsa-miR-329-3p, hsa-miR-335-5p, hsa-miR-362-3p, hsa-miR-3652, hsa-miR-365a-3p, hsa-miR-3666, hsa-miR-367-5p,
hsa-miR-372-3p, hsa-miR-373-3p, hsa-miR-3941, hsa-miR-410-3p, hsa-miR-4295, hsa-miR-4297, hsa-miR-4423-5p, hsa-miR-4430, hsa-miR-4495, hsa-miR-451a, hsa-miR-454-3p, hsa-miR-466, hsa-miR-4672, hsa-miR-4731-5p, hsa-miR-4757-5p, hsa-miR-4763-5p, hsa-miR-4768-5p, hsa-miR-483-3p, hsa-miR-5011-5p, hsa-miR-504-3p, hsa-miR-5089-5p, hsa-miR-511-3p, hsa-miR-512-3p, hsa-miR-519d-3p, hsa-miR-520a-3p,
hsa-miR-520b-3p, hsa-miR-520c-3p, hsa-miR-520d-3p, hsa-miR-520e-3p, hsa-miR-520g-3p, hsa-miR-520h, hsa-miR-526b-3p, hsa-miR-5581-5p, hsa-miR-5589-5p, hsa-miR-603, hsa-miR-619-5p, hsa-miR-640, hsa-miR-6501-5p, hsa-miR-6506-5p, hsa-miR-6514-3p, hsa-miR-6744-3p, hsa-miR-6747-3p, hsa-miR-6778-3p, hsa-miR-6790-3p, hsa-miR-6813-3p, hsa-miR-6821-3p, hsa-miR-6833-3p, hsa-miR-6873-3p, hsa-miR-6878-3p, hsa-miR-6894-3p,
hsa-miR-744-3p, hsa-miR-8485, hsa-miR-9-5p, hsa-miR-93-5p, hsa-miR-942-5p, hsa-miR-98-5p
